MP_ABNORMAL_INTERATRIAL_SEPTUM_MORPHOLOGY
Mus musculus, MSigDB 2026.2.Mm, Mammalian Phenotype Ontology

any structural anomaly of the thin membranous structure between the two heart atria

Exact source: MP:0000282

Members (105):
4933434E20Rik Ackr3 Acvr2b Adam19 Anks6 Ate1 Atp2a2 Auts2 B9d2 Baz1b Bmp4 Brd2 Cc2d2a Ccdc39 Ccn1 Cep290 Cers1 Cfap53 Cfc1 Chtop Cited2 Cntrl Col4a2 Coro1c Cplane1
Cplane2 Crebbp Cybb Dand5 Dchs1 Dhrs3 Dnah11 Dnah5 Drc1 Dync2h1 Ep300 Epha3 Fat4 Fbln1 Fgf15 Flna Foxh1 Frem2 Gata4 Gja1 Gja5 H13 Hey2 Hsd17b7 Ift27
Ift74 Ift88 Jag1 Kat6a Klf3 Lefty1 Ltbp1 Megf8 Mgrn1 Morc2a Nipbl Nkx2-5 Nodal Nos3 Npat Nr1d2 Nsd2 Ntf3 Ntrk3 Osr1 Pcnt Pcsk5 Pcsk6 Pds5a Pds5b
Pdzk1 Pitx2 Pkd1 Pkd2 Plagl1 Plxnd1 Polb Prickle1 Psph Ptpn11 Robo1 Rpgrip1l Ryr1 Sema3d Setd5 Sh3pxd2a Sirt1 Smarcd3 Smg9 Sos1 Srsf10 Ssr2 Tbx5 Tgfb2 Tll1
Trappc9 Trim45 Zfpm2 Zic2 Zic3
